Organism: Mus musculus
Source: Enrichr library Allen Brain Atlas
Set type: genes expressed above or below the brain average in a brain structure
Resource: http://www.brain-map.org/

Up-regulated or higher (301):
Jdp2, Abhd14a, Cav2, Cpa5, Hecw2, Lrrc4, Pde7b, Gpr158, Kcnb1, Ceacam19, Sytl2, Fmo5, Nr4a1, Cntn3, Raph1, Herc3, Tnfrsf11a, Dhrs3, Ubtd2, Spats2l, Smtnl1, Olfm2, Cry2, Slpi, Tmprss11e,
Rab6a, Rbp2, Rbbp4, Nol4, Myo1b, Myl2, Gsg1l, Dhrs7c, Timm17b, Pcdhb4, Tlnrd1, KIAA0101, Dpp3, Prag1, Ucp1, Nfatc4, Or52h1, Dtwd1, Pcdh7, Fzd3, Lrwd1, CLEC18B, Tril, Cuedc1, Klhdc1,
Ppp1r3f, Arl15, Prrg3, Dpep3, Rorb, Lin7a, Ca5a, Otud7b, Klk5, Dpp8, Hoxc12, Ext2, Dact2, Noxa1, Extl1, Pdk1, Dhh, Rassf3, Zfp697, Cadm2, Slc9a9, Calhm6, Plekha4, Hoxa3, Acrv1,
Tmem42, Irf2, Synpo2l, Blvrb, Pcsk9, Phf8, Tg, Adat1, Snai1, Nlk, Rhbdf1, Tdg, Dnase1l1, Ncapg, Zbed3, Frmd6, Hrh2, Stap1, Igfn1, Ttll11, Dhrs9, Thbs4, Tgm4, Cyb5d1, Mpig6b,
Man1a2, H2bc7, ZNF282, Zfp507, CXORF56, Foxo3, Hs6st3, C14ORF79, Vps26c, Dctn6, Tcof1, Rgs4, Dcaf5, Gucy1a1, Egln1, Itpa, Gipc1, Pak1, Stard3, Zic4, Sema3g, Mrps17, Lsm6, Camta2, Creb3l4,
Setd2, Cd72, Rars2, Tmem14a, Slc13a1, Utp25, Bmp1, Vasn, Ctu1, Selenok, Klhl4, Abcd2, Stard8, Gpr160, Arfgap3, Krt77, Qtman, Prex1, Enc1, B3gnt7, Sh3pxd2a, Ndufaf3, Rpp25, Zfp830, Pak6,
Spry2, Arpp19, Gsdma, Sinhcaf, Ulbp1, Tbc1d30, E2f3, Upb1, Adrb1, Slc4a11, Top2b, Afap1l1, Wnt10a, Tlcd3a, Map4k1, Ddx19a, Cebpe, Nectin2, Asgr2, Id2, Wnt9a, Slc39a1, Rragd, Cyld, Rfc5,
Ccdc9, Gca, Septin8, Fst, R3hdm1, Cchcr1, Lmtk2, Efna5, Zbtb45, Tspan14, Mapk4, Nudt6, Tmem86a, Clec4f, Abl1, Tnnt3, Fam124a, Mst1r, Padi3, Gsc2, Tmem167, Coch, Mylk3, Ammecr1l, Trim11,
Tmem198, Noc4l, Pdp1, Exoc8, Efnb1, Agmat, C17ORF50, Fgf8, Ltk, Pak5, Cdh12, Serp2, Igfbp6, Lrrc4c, Zdhhc8, Rnaseh1, Ppp1r37, Orc6, Fadd, Igsf5, Gatad2b, Rnf38, Padi4, Acsm3, Myo9b,
Vps50, Ccdc18, Osgep, Chrnd, Dusp6, P2rx1, Tmed6, G2e3, Tnfrsf19, Snx9, Pdzrn3, Nectin3, Ccng2, Dym, Rnf146, Serpinc1, Pck1, Sgsm3, Fstl4, Slc9a5, Hpgds, Tnrc18, Susd4, Trak2, Slamf6,
Spp2, Rbm7, Hoxd12, Efna1, Jsrp1, Rasgrf2, Mad2l2, Tmem196, Katnal1, Cables1, Il17ra, Dlgap3, Ptgfrn, Mpz, Rasgef1c, Casp8, Pde8b, Tmem215, Acap1, Ccnt1, Dusp18, Immp2l, KIAA1715, ZNF280B, Brd7,
Pla2g2e, Spag5, Crybb1, Tmem132d, Atoh8, Rnf214, Pla2g4b, A2ml1, Gabrr1, Nmd3, Ccdc86, Lrrc57, Uts2r, Fam110d, Cacng3, Xpo5, Chrm3, C17ORF96, Tsga10ip, Atxn1, Tmbim4, Adam20, C7ORF25, Lingo2, Gipr,
Acvr1c

Down-regulated or lower (300):
Hs6st2, Jund, Fbxl4, SERPINB1, Jun, Sparc, Ctsd, Qki, Cmtm5, Slc34a1, Mid2, Pofut2, Plod1, Slc18a1, Wsb1, Cds2, Ubn2, Exosc3, Bsg, Tmbim1, Lgals8, Aqp4, Eci2, Cdh13, Mecp2,
Lrrc8a, Slco3a1, Shisal1, Gpr137, Cacna2d2, Insig1, Ubd, Fastkd1, Gprc5b, Get1, Slc38a1, Nbas, Trabd, Mapre3, Tmem63a, Igdcc4, Il17rb, Ncs1, Tmx1, Mafk, Mbp, Dclk2, Pbx3, Trp53, Atp6ap2,
Gmps, Rfk, Wscd1, Vat1l, C1ql2, Inpp4b, Vdac3, Arrdc3, Cntn2, Tnfrsf21, Sema6a, Slc5a3, Tulp4, Brca1, Snurf, Usp54, Isoc1, Sec61g, Galnt1, Pld2, Htr2c, Eif5, Olig1, Tyr, Limk2,
RNASET2, Prmt2, Zbtb20, Elof1, Mc4r, Plp1, Ache, Pde9a, S100pbp, Endod1, Qdpr, Abcb10, Jup, Cd99l2, Sms, Mapk3, Gltp, Pcp4, Marchf8, Pelo, Ndufv3, Igfbp3, Ampd3, Snx20, Fa2h,
Frmd4b, Daam2, Slc6a9, Grb10, Gjc3, Maged2, Caps2, Polr2m, Ehd4, Grin3a, Ndrg1, Drg1, Arhgap36, Lrp1b, Cd81, Atp13a4, Thsd7b, Prkn, Rftn1, Spon1, Carhsp1, Jkamp, Rps24, Sc5d, Elovl6, Sema5a,
Tbkbp1, Tpra1, Itsn1, Itih3, Arl2, Lrsam1, Rasgrf1, Dpysl3, Gabarap, S100a16, Lpar1, Slc25a5, CTSV, Mog, Mylk, Sema6d, Aarsd1, Pla2g4c, Avil, Chchd10, Hcn2, Dpysl5, Slc8a3, Fzd8, Tars2,
TUBA3E, Dop1a, Tmem106c, Il22ra1, Naca, CYP2J2, Ddr1, Pacs2, Mobp, Ube3a, Gsn, Rcn2, Fsd1, Chst2, Pak2, mt-Nd3, Paip2b, Gpr37l1, Cab39l, Fgfr1, Bcan, Prr18, Atp11a, Mpnd, Ankrd34b,
Ralgapa2, Kctd9, Kcnh8, Hdac6, Radil, Bcs1l, Tmem186, Stx16, Samhd1, Rbm4, Celf4, Rcbtb2, Amigo2, Cyp51, Pgm1, Unc5b, Slc17a6, Golga7, Elmo1, Ncam1, Pdlim2, Rpl4, Aldh1l1, Pnpo, Nde1,
Slc36a4, Dnajc18, Baiap3, Ngdn, Atp1a2, Pik3c2b, Csrp1, Col16a1, Hopx, Fads1, Hand1, Dbi, Mvk, Dlk1, Pcsk6, Gatm, Gfra1, Zcchc12, Glo1, Ryr3, Vat1, Cldn11, Dcn, Tmem184b, Gstp1,
Gng11, Tmem163, Blcap, Nit2, Atp13a5, Osbpl9, Txnip, Ephb1, Adcyap1r1, Scand1, Plekhb2, Ndufs3, Hmga1, Adcy5, Slc25a3, Nrsn2, Ccdc6, Aldh3b1, Fstl1, Tdrd7, Tspan2, Sox10, Cdh24, Tcta, Nts,
Aspa, Gtf2ird1, Cdk18, Canx, Galnt17, Npc1, Uckl1, Atp1b3, Ca2, Dll1, Dip2a, Ube2l3, Selenop, Plekhh1, S100b, Entpd2, Crtc3, Cct4, Rnf13, Dennd5a, Atp6v0b, Glra2, Arl6ip1, Ret, Lrig1,
Pmp22, Atic, Picalm, Abcd3, Trpm2, Cryab, Pik3r3, Rasgrp3, Tppp3, Evi2a, Pigp, Dgat1, Pdgfrb, Mag, Olfml1, Bcat1, Abhd4, Clic4, Ndrg2, Ece2, Abat, Hdac11, Calb2, Arhgef10

Set: layer 3 of PCx
